Organism: Homo sapiens
Source: Gene Ontology annotations
Aspect: molecular function
Evidence codes: IBA biological aspect of ancestor; IDA direct assay; IEA electronic annotation; ISS sequence or structural similarity

Genes annotated directly (5):
- GNAI1 (G protein subunit alpha i1): enables, IDA PMID:8119955; IEA
- ADGRV1 (adhesion G protein-coupled receptor V1): enables, ISS; IBA
- RGS2 (regulator of G protein signaling 2): enables, IEA
- GRM7 (glutamate metabotropic receptor 7): enables, IDA PMID:9144652; IDA PMID:9473604
- GNAZ (G protein subunit alpha z): enables, IEA

GO term: adenylate cyclase inhibitor activity
Binds to and decreases the activity of adenylate cyclase.
Identifier: GO:0010855
Parent terms: is a cyclase inhibitor activity; is a adenylate cyclase regulator activity
